# ASG-5ME

Organism: Homo sapiens
Source: DGIdb

Targets (16):
- SLC44A4 (solute carrier family 44 member 4): binder; ChEMBL, TTD
- TUBA1A (tubulin alpha 1a): inhibitor; ChEMBL
- TUBA1B (tubulin alpha 1b): inhibitor; ChEMBL
- TUBA1C (tubulin alpha 1c): inhibitor; ChEMBL
- TUBA3C (tubulin alpha 3c): inhibitor; ChEMBL
- TUBA3E (tubulin alpha 3e): inhibitor; ChEMBL
- TUBA4A (tubulin alpha 4a): inhibitor; ChEMBL
- TUBB (tubulin beta class I): inhibitor; ChEMBL
- TUBB1 (tubulin beta 1 class VI): inhibitor; ChEMBL
- TUBB2A (tubulin beta 2A class IIa): inhibitor; ChEMBL
- TUBB2B (tubulin beta 2B class IIb): inhibitor; ChEMBL
- TUBB3 (tubulin beta 3 class III): inhibitor; ChEMBL
- TUBB4A (tubulin beta 4A class IVa): inhibitor; ChEMBL
- TUBB4B (tubulin beta 4B class IVb): inhibitor; ChEMBL
- TUBB6 (tubulin beta 6 class V): inhibitor; ChEMBL
- TUBB8 (tubulin beta 8 class VIII): inhibitor; ChEMBL
